Organism: Homo sapiens
Source: miEAA, miRPathDB GO Biological process mature

microRNAs (2):
- hsa-miR-3675-5p
- hsa-miR-708-5p

microRNA set: RIG-I signaling pathway
